Organism: Homo sapiens
Source: Harmonizome dataset Rummagene Transcription Factor Associations 2026
Set type: transcription factor
Association: gene-transcription factor associations from automated text-mining of biomedical literature
Measurement: association by text-mining

Genes (38):
ZZZ3, ZSWIM2, ZSCAN21, ZSWIM4, ZSCAN30, ZSWIM3, ZSCAN5B, ZWILCH, ZXDB, ZSCAN23, ZSCAN9, ZSCAN31, ZZEF1, ZUP1, ZSCAN12, ZYG11A, ZSWIM6, ZSCAN20, ZYX, ZWINT, ZSCAN32, ZSCAN5A, ZXDA, ZSCAN18, ZSCAN2,
ZSCAN25, ZSWIM8, ZYG11B, ZSWIM1, ZSCAN4, ZSWIM5, ZXDC, ZSCAN16, ZSCAN22, ZSWIM7, ZW10, ZSCAN26, ZSCAN29

Gene set: PMC11328671-jitc-12-4-s003.pdf-452-ZSCAN10_ZSCAN10
Study: PMC11328671
